Gene set: Aseptic Necrosis
Species: Homo sapiens
Database: Harmonizome dataset DisGeNET Gene-Phenotype Associations
Link: https://www.disgenet.org/browser/0/1/0/C0520474
Set type: phenotype
Association: gene-phenotype associations curated from genetic association studies
Measurement: genetic association by data aggregation from genome-wide association and other genetic association studies

Genes (42):
- ARSB (arylsulfatase B)
- C4A (complement C4A (Chido/Rodgers blood group))
- CA2 (carbonic anhydrase 2)
- CCR1 (C-C motif chemokine receptor 1)
- CDH23 (cadherin related 23)
- CLCN7 (Cl-/H+ antiporter 7)
- COL2A1 (collagen type II alpha 1 chain)
- CTC1 (CST telomere replication complex component 1)
- DKC1 (dyskerin pseudouridine synthase 1)
- ELP1 (elongator acetyltransferase complex subunit 1)
- ERAP1 (endoplasmic reticulum aminopeptidase 1)
- EXT1 (exostosin glycosyltransferase 1)
- EXT2 (exostosin glycosyltransferase 2)
- FAS (Fas cell surface death receptor)
- GBA1 (glucosylceramidase beta 1)
- HBB (hemoglobin subunit beta)
- HLA-B (major histocompatibility complex, class I, B)
- HPGD (15-hydroxyprostaglandin dehydrogenase)
- IL10 (interleukin 10)
- IL12A (interleukin 12A)
- IL23R (interleukin 23 receptor)
- KLRC4 (killer cell lectin like receptor C4)
- MEFV (MEFV innate immunity regulator, pyrin)
- MMP2 (matrix metallopeptidase 2)
- NHP2 (NHP2 ribonucleoprotein)
- NOP10 (NOP10 ribonucleoprotein)
- PARN (poly(A)-specific ribonuclease)
- POMC (proopiomelanocortin)
- PTPN11 (protein tyrosine phosphatase non-receptor type 11)
- RTEL1 (regulator of telomere elongation helicase 1)
- SCARB2 (scavenger receptor class B member 2)
- SH3PXD2B (SH3 and PX domains 2B)
- SLCO2A1 (solute carrier organic anion transporter family member 2A1)
- STAT4 (signal transducer and activator of transcription 4)
- TERT (telomerase reverse transcriptase)
- TINF2 (TERF1 interacting nuclear factor 2)
- TLR4 (toll like receptor 4)
- TRPV4 (transient receptor potential cation channel subfamily V member 4)
- UBAC2 (UBA domain containing 2)
- USB1 (U6 snRNA biogenesis phosphodiesterase 1)
- USP8 (ubiquitin specific peptidase 8)
- WRAP53 (WD repeat containing antisense to TP53)
